Gene list: personality disorder
Species: Homo sapiens
Database: Harmonizome dataset GWASdb SNP-Disease Associations
Description: A disease of mental health that involve long-term patterns of thoughts and behaviors that cause serious problems with relationships and work. (Human Disease Ontology, DOID_1510)
Link: http://jjwanglab.org/gwasdb/gwasdb2/gwasdb2/go_trait/DOID:1510
Set type: disease
Association: gene-disease associations by manual GWAS curation
Measurement: genetic association by data aggregation from genome-wide association and other genetic association studies

Genes (306):
PLCE1, KATNAL2, FHIT, IGDCC3, SKOR2, PIAS2, RXRG, SCAMP2, CLNK, KIAA1755, PAPLN, SGPP2, RAVER1, SPTLC3, GRM7, MPI, FAM219B, ULK3, NRXN1, ITK, SCN1A, FARSB, TNNT3, ANKRD44, HDHD2,
COX5A, FUNDC1, SCN5A, GRM5, MICAL2, IER3IP1, ELOA2, MSRB3, APBA2, LMAN1L, ARL5B, CRNKL1, TNRC6C, CCDC3, SHC3, CCSER1, CMTM8, SLC39A8, LHX6, ECE1, GRIK2, ARSA, ERBB4, CCDST, GRK5,
CRTAC1, FERMT1, ASIC2, KIAA0319, SMOC1, IGF2BP3, PTPRD, SLA, CADM2, NXN, PSAT1, PLCB1, POLR3A, NOS1, MTCL1, WWOX, KIRREL1, KIAA1549, CASC15, ATP6AP1L, BCAS3, DCC, RIPK2, DCDC2, SLC9A2,
MOGAT1, NME8, SYNDIG1, RAD18, AKAP5, SLC9A9, CFAP61, CRTC3, FBP1, SHROOM3, REPIN1, RPA1, MCTP1, RASGEF1C, CDH13, DENND1A, FBN2, CLOCK, ZFAND2A, KIAA0825, MMRN1, AASS, FAM53B, THUMPD2, LOC100507002,
HIVEP3, RIMS1, PITPNB, CDH23, CSK, LAMB1, GPAT3, ADGRB3, PAK2, CNTN4, FRS2, CYB5A, CLYBL, LOC284395, GLI1, FBN3, CD163L1, LRRC8B, MTHFD1L, GALNT17, CEP112, CEP85L, MRPS18C, CTBP2, SMAD9,
PDCL2, HERC6, CNTNAP4, ARHGEF3, LOC100132891, ZNF423, ZFPM2, BFSP2, NT5DC1, MCOLN2, TENM2, RSRC1, ERCC6L2, ST8SIA1, CHD2, ATP8A2, CDYL2, ARHGAP22, ANO4, ZNF185, GALNT18, ACBD6, TMEM165, FAF1, KEL,
ABL1, GIPC2, CLSTN2, COL13A1, GFRA1, FGF14, ROBO2, RAB3GAP1, LOC284080, EIF4E3, DYRK1A, PLEKHA6, SLC35F1, ITGA1, DOCK4, FHIP1A, EML6, KMO, DCLK1, COL19A1, NKAIN2, PDE7A, KIAA0930, OFCC1, NFKBIL1,
LRP2, EDIL3, CNTNAP2, RYR2, ERG, OPCML, MTFR1, CAGE1, KRT15, SNW1, AGR2, KRT19, PCNA, DAPK1, ICOS, MIR31HG, PACS1, RYR3, IL34, ARL15, LOC100506023, CBL, MACROD1, ARMC1, WDR64,
ZRANB3, TMEM117, DNM2, MOG, MARCHF8, SNAP25, C18orf63, PPP1R36, ELP1, CCBE1, GLYATL3, CSMD1, KCNMA1, DNHD1, CELF2, MAN1B1, BAZ1A, ABLIM1, BSN, ASXL1, FUT8, KLKB1, BTAF1, ENAH, NECTIN2,
PRR5L, MSRA, FAH, SNX29, PLIN3, LINGO2, RABL6, RHBDD3, ABTB2, RASEF, SV2C, MIR99AHG, DMRT3, NWD2, FARS2, THSD7B, VANGL1, SORCS2, TSPAN2, CTNNA2, ARHGAP8, CCDC148, CAPRIN1, KCNIP1, MRTFB,
LINC00299, MCTP2, CPSF6, RAB38, FIG4, BMP5, ALOX5, COL5A1, LCT, PRKD3, NAT10, BPIFB2, ITIH5, SPEF2, DGKG, RASGRF2, FOLH1, DMRT1, TSHZ2, BDNF-AS, NPAS3, IFI27L2, EFCAB10, SHOX2, AFAP1,
TNFRSF21, VSIG10, CAMK1D, RGS11, ZNF229, PINK1, DDOST, SLC37A1, PLA2G7, KCTD18, SGMS1, TARS3, LHFPL2, AGBL4, ERGIC1, FASTKD2, ABCA12, ANGPT4, INPP5A, PKHD1, CACNA2D3, OC90, MED31, ANGPT1, ST18,
EPB41L3, DRD1, FAM110B, EZH1, PAXIP1, SERINC5
